Organism: Homo sapiens
Source: Harmonizome dataset HMDB Metabolites of Enzymes
Set type: metabolite
Association: protein-metabolite associations by manual literature curation
Measurement: association by literature curation

Genes (34):
- APOA1 (apolipoprotein A1)
- APOA4 (apolipoprotein A4)
- APOA5 (apolipoprotein A5)
- APOB (apolipoprotein B)
- APOC3 (apolipoprotein C3)
- APOE (apolipoprotein E)
- CD36 (CD36 molecule (CD36 blood group))
- CEL (carboxyl ester lipase)
- CES1 (carboxylesterase 1)
- CETP (cholesteryl ester transfer protein)
- CPT1A (carnitine palmitoyltransferase 1A)
- CPT1B (carnitine palmitoyltransferase 1B)
- CPT2 (carnitine palmitoyltransferase 2)
- DGAT1 (diacylglycerol O-acyltransferase 1)
- DGAT2 (diacylglycerol O-acyltransferase 2)
- LIPA (lipase A, lysosomal acid type)
- LIPC (lipase C, hepatic type)
- LIPE (lipase E, hormone sensitive type)
- LIPF (lipase F, gastric type)
- LIPG (lipase G, endothelial type)
- LPL (lipoprotein lipase)
- MGLL (monoglyceride lipase)
- MOGAT1 (monoacylglycerol O-acyltransferase 1)
- MOGAT2 (monoacylglycerol O-acyltransferase 2)
- MOGAT3 (monoacylglycerol O-acyltransferase 3)
- MTTP (microsomal triglyceride transfer protein)
- P4HB (prolyl 4-hydroxylase subunit beta)
- PLB1 (phospholipase B1)
- PNLIP (pancreatic lipase)
- PNLIPRP1 (pancreatic lipase related protein 1)
- PNLIPRP2 (pancreatic lipase related protein 2 (gene/pseudogene))
- PNPLA3 (patatin like domain 3, 1-acylglycerol-3-phosphate O-acyltransferase)
- PNPLA4 (patatin like domain 4, phospholipase and triacylglycerol lipase)
- SLC27A1 (solute carrier family 27 member 1)

Set: TG(18:2(9Z,12Z)/20:4(5Z,8Z,11Z,14Z)/18:3(9Z,12Z,15Z))
Link: http://www.hmdb.ca/metabolites/HMDB52689
